Organism: Bos taurus
Source: Gene Ontology annotations
Aspect: biological process
Evidence codes: IEA electronic annotation

Genes annotated directly (1):
- AXIN2 (axin 2): involved in, IEA

Further genes annotated to more specific terms (2):
- HDAC10 (histone deacetylase 10)
- PRKCG (protein kinase C gamma)

GO term: regulation of mismatch repair
Any process that modulates the frequency, rate or extent of mismatch repair.
Identifier: GO:0032423
Parent terms: is a regulation of DNA repair
Regulates: regulates mismatch repair
Child terms with annotated genes: positive regulation of mismatch repair (2)
